Gene list: CTCF
Species: Homo sapiens
Database: Harmonizome dataset MotifMap Predicted Transcription Factor Targets
Description: CCCTC-binding factor (zinc finger protein). This gene is a member of the BORIS + CTCF gene family and encodes a transcriptional regulator protein with 11 highly conserved zinc finger (ZF) domains. This nuclear protein is able to use different combinations of the ZF domains to bind different DNA target sequences and proteins. Depending upon the context of the site, the protein can bind a histone acetyltransferase (HAT)-containing complex and function as a transcriptional activator or bind a histone deacetylase (HDAC)-containing complex and function as a transcriptional repressor. If the protein is bound to a transcriptional insulator element, it can block communication between enhancers and upstream promoters, thereby regulating imprinted expression. Mutations in this gene have been associated with invasive breast cancers, prostate cancers, and Wilms' tumors. Alternatively spliced transcript variants encoding different isoforms have been found for this gene. [provided by RefSeq, Jul 2010] (NCBI Entrez Gene Database, 10664)
Set type: transcription factor
Association: target gene-transcription factor associations predicted using known transcription factor binding site motifs
Measurement: association by computational motif search

Genes (1058):
ABCA4, ABCB5, ABCC11, ABHD13, ABLIM3, ABTB2, ACACA, ACIN1, ACOT11, ACTA2, ACTR1A, ADAM11, ADAMTS16, ADAMTS6, ADAMTSL5, ADCY4, ADGRF5, ADGRG7, ADRA2A, AFAP1L1, AGO1, AHCYL1, AHCYL2, AHSG, AIPL1,
AKAP12, ALDH1L1, ALG13, ALOX12B, ALOXE3, ALPK2, ALX3, AMPD1, AMPD2, ANKRD13B, ANKRD13D, ANKRD2, ANKRD63, ANTXR1, AP1G2, AP5S1, APP, AQP6, ARAP1, ARF3, ARHGAP18, ARHGAP22, ARHGAP27, ARHGAP6, ARHGEF10L,
ARHGEF12, ARHGEF17, ARHGEF40, ARK2N, ARL2, ARL2-SNX15, ARL8A, ARL8B, ARMC12, ARMC5, ARRDC2, ARTN, ASB2, ASB9, ASB9P1, ASF1A, ASIC1, ATF6B, ATF7, ATG13, ATG2A, ATMIN, ATN1, ATOX1, ATP13A1,
ATP2C1, ATP5F1B, ATP6V0CP3, ATP7A, ATP9A, ATXN2, ATXN7L2, AURKAIP1, AVPI1, AXDND1, AXIN2, B3GLCT, B4GALNT1, B4GALT7, BAZ2A, BCL6B, BCR, BMPER, BNIP1, BORCS8, BPIFB1, BRD4, BRMS1, BRPF1, C10orf67,
C14orf93, C1QC, C1QL4, C1QTNF1-AS1, C1RL, C1RL-AS1, C2CD4D, C3orf36, C3orf49, C3orf52, C5orf47, C8orf76, C9orf50, CA13, CA14, CA2, CABP1, CACNA2D4, CACNB3, CADM2, CALB2, CAMK2A, CAMTA2, CAPN6, CAPZA2,
CARMIL1, CARMIL2, CASTOR1, CATSPERZ, CBR3-AS1, CBX6, CC2D2A, CCDC12, CCDC124, CCDC142, CCDC163, CCDC167, CCDC40, CCDC83, CCDC97, CCDC9B, CCNP, CD300LG, CD34, CD6, CDC25C, CDC42EP2, CDC73, CDK18, CDK2AP2,
CDKN1A, CEBPB, CENPN, CENPS, CENPS-CORT, CEP135, CERS5, CFAP141, CFAP251, CFAP298, CFAP65, CFAP77, CHD1L, CHD3, CHD9, CHODL, CHRM5, CHST13, CIAO1, CKB, CLCN2, CLCN3, CLCN6, CLDN10-AS1, CLDN15,
CLRN1, CNGA1, CNNM2, CNRIP1, CNTNAP1, COL11A2, COL13A1, COL14A1, COL1A2, COL26A1, COL27A1, COPZ2, CORO7, COXFA4L3, CPED1, CPLX2, CPZ, CRB2, CREB3L1, CREB3L2, CREB5, CREG1, CRHR1, CRYBG2, CS,
CSAD, CSF3, CSHL1, CSK, CSRP1, CSTL1, CTCFL, CTHRC1, CTNND1, CUX1, CUX2, CYB561D1, CYB5R2, CYLD, CYP27B1, CYTH3, DACT1, DAND5, DCAKD, DCP1B, DCTN3, DDO, DDX56, DEFB123, DENND2A,
DEPP1, DESI1, DGKZ, DHH, DHX30, DHX33, DHX8, DICER1, DIO3OS, DIP2B, DLG3, DLGAP3, DLL4, DMAC2L, DMGDH, DMTN, DNAAF10, DNAH17, DNAH2, DNAJC22, DNM1, DNM1P35, DNMT3B, DOC2GP, DOCK2,
DOK3, DOP1A, DPCD, DPEP2, DPP3, DPYSL5, DST, DSTYK, DTL, DTNB, DTX4, DUSP15, DUSP26, DYNC1I2, DYNLL2, DYRK3, DZIP1L, EBF1, ECE1, ECT2, ECT2L, EEF1G, EEIG2, EFCAB5, EFNA3,
EFNA4, EGR1, EHBP1L1, EIF3F, EIF3H, ELAPOR1, ELAVL4, ELF3, ELF5, ELN, EML2, ENO1, ENSA, ENTPD2, ENTREP3, EPHB1, EPHB3, EPHB6, ERBB3, ERGIC1, ERLIN2, ERRFI1, ESPN, ESYT1, ETNK2,
ETV3L, EVI5L, EVX2, EXOC3L1, EXOG, EXOSC2, EXT2, EXTL3, F3, F5, FAAH, FABP6, FAF2, FAM131C, FAM171A1, FAM177B, FAM181A-AS1, FAM194C, FAT1, FBXO34, FBXW2, FCHO2, FCRL6, FDXR, FEM1A,
FES, FEV, FGF13-AS1, FGL1, FHL1, FHL2, FIBP, FILIP1L, FIMP1, FLII, FLOT2, FLT3LG, FLVCR2, FMNL3, FMO4, FMOD, FNDC8, FOSL2, FOXP2, FREM2, FRRS1, GAA, GABPB2, GABRB1, GABRP,
GAD1, GADD45B, GADD45G, GAREM2, GBA3, GBE1, GCLC, GDF10, GFI1B, GFOD2, GGA3, GGN, GIPC3, GJB3, GJD3, GLI1, GLIS2, GLOD5, GLRA2, GLYCTK, GMFG, GNAI2, GNAS, GNAS-AS1, GOLGA2,
GOPC, GOSR1, GPN2, GPR142, GPR153, GPR157, GPR162, GPR3, GPR37L1, GPR84, GPX8, GRAMD1A, GRAMD1C, GRIK4, GRK5, GRN, GSE1, GTSE1, GUCY2EP, GUCY2GP, H2BC18, H3P6, HAO2, HAX1, HCG25,
HCRTR1, HDAC3, HDIP1, HES2, HEXA, HFE, HGFAC, HIC1, HID1, HIF3A, HIGD1A, HIPK1, HLCS, HMGB1, HMGCL, HOXA10-HOXA9, HOXA9, HOXB6, HPD, HSD3B7, HTR1E, IFFO1, IFNGR1, IFT27, IGFBP6,
IL12RB1, IL1RAPL1, INF2, INKA1, INPP5B, INTS15, INTS3, IRAK1, IRF2BP1, IRF9, IRX6, ITGA10, ITGA5, ITGB5, JAKMIP2-AS1, JAML, JPH2, KALRN, KAZALD1, KCNC1, KCNE2, KCNE3, KCNJ11, KCNK13, KCNK15,
KCNK7, KCTD15, KDM2B, KHK, KIAA0040, KIF1B, KIF26A, KIF26B, KIF7, KIFC3, KIRREL1, KIRREL3-AS3, KLC3, KLF17, KLHDC10, KLHDC8A, KLHDC8B, KLHDC9, KLHL3, KLHL30, KMO, KMT2B, KRTCAP2, L3MBTL1, LAD1,
LDHD, LDLR, LETMD1, LGALS2, LGI1, LGR6, LHX5, LIMA1, LIMCH1, LIMS1, LINC00160, LINC00336, LINC00398, LINC00589, LINC00606, LINC00609, LINC00705, LINC00853, LINC00920, LINC02078, LINC02875, LINC02907, LINC02909, LIPA, LIPE,
LMBR1L, LMO1, LMO2, LMOD1, LMTK2, LOC100505658, LOC100652824, LOC100996455, LOC115110, LOC284632, LOC284950, LOC285626, LOC401320, LOC440040, LOC63930, LOC643542, LOC646719, LOC730101, LOC730668, LPIN1, LPIN3, LPO, LRCH1, LRCH4, LRP1,
LRRC71, LRRC73, LRRN3, LSM11, LSMEM1, LTB4R2, LTBP1, LTBP4, LTO1, LYRM9, LZTS2, MACROH2A1, MAGEL2, MAN1C1, MANSC1, MAOB, MAP2K1, MAP3K6, MAP4K2, MAP4K4, MAPKAPK3, MAPKBP1, MARCHF10, MARCHF5, MARCKSL1,
MARK2, MARK3, MBD1, MC3R, MCM3, MDK, MED24, MEF2B, MEG3, MESP2, MFGE8, MFRP, MGRN1, MICAL2, MIEN1, MIER1, MIR124-3, MIR1244-2, MIR1245A, MIR130A, MIR1322, MIR17HG, MIR193A, MIR26A1, MIR3131,
MIR3158-1, MIR3158-2, MIR3663, MIR3925, MIR3960, MIR3976, MIR4323, MIR4443, MIR449C, MIR4540, MIR4672, MIR5187, MIR5703, MIR589, MIR614, MIR646HG, MIR759, MIR92B, MLXIP, MMAA, MMP13, MMP28, MNT, MOCS2, MRGPRG,
MRM1, MSH5-SAPCD1, MT-TA, MTA3, MTCH2, MTHFR, MTX1, MXRA7, MYC, MYCN, MYH3, MYH9, MYO18B, MYO3B, MYO7A, MYRF, MYSM1, NAA20, NABP2, NCAM2, NDRG2, NECAP2, NECTIN2, NEDD4L, NEK8,
NELFE, NEMP2, NFASC, NFKB2, NGFR, NIBAN1, NIBAN2, NKAIN2, NLRC5, NMNAT2, NOG, NOM1, NOP53, NOTCH2, NPAS1, NPC2, NPM3, NPPA-AS1, NPPC, NPR1, NPRL2, NR2F1, NR2F2, NR4A1, NRCAM,
NRN1L, NT5C1A, NTS, NUCKS1, NUDT15, NUS1, NUTM1, OAZ2, ODR4, OLIG2, OR2H2, OR2S2, ORAI1, ORC4, OSCP1, OSR1, OTOP2, OXNAD1, OXR1, P2RX1, P2RY6, P3H4, PACS1, PAFAH1B3, PAIP2,
PALD1, PARM1, PARP3, PATJ, PAX2, PBXIP1, PCDH9, PCNX3, PDCD10, PDCL2, PDE4A, PDE5A, PDE7B, PDK2, PDZD7, PEAK1, PFDN1, PFDN4, PFKFB3, PGF, PHB2, PHC2, PIGV, PIK3R1, PIM1,
PIPOX, PITPNC1, PITX3, PKM, PLA2G7, PLB1, PLCL2, PLEKHA4, PLEKHA7, PLEKHG2, PLXNB3, PMFBP1, PMPCB, PNCK, POLD4, POLR1G, POLR2C, POLR3GL, POMGNT1, POP7, POU1F1, POU2F3, PPARD, PPIF, PPP1R12B,
PPP4R1L, PRDM8, PRDX1, PRDX2, PRKAB1, PRKCB, PRMT1, PRMT2IP, PRMT3, PRPF18, PRPH, PRR14, PRSS35, PRSS46P, PRSS56, PSD4, PSMA1, PSMB2, PSMB8, PSMB9, PSMG1, PSRC1, PTGES, PTK2B, PTMA,
PTPA, PTPN21, PTPRU, PTPRVP, PUS7L, PXN, PXN-AS1, QTRT1, RAB8A, RABAC1, RAMP2, RAP1GAP, RAPGEF1, RARG, RARS1, RASAL1, RASGRP2, RASSF5, RBM23, RBM45, RBPJL, RBPMS, RCC2, REEP4, RELT,
RERE, RET, REXO1, RGS16, RGS9, RHCG, RHEBL1, RHOQ, RICTOR, RIMKLB, RIPPLY1, RMND1, RNASE4, RNASE7, RNASEK-C17orf49, RNF214, ROBO1, ROBO2, ROBO3, ROPN1, ROR1, RPL10, RPL10A, RPL3, RPL36,
RPL38, RPL5, RPP14, RPP30, RPS15, RPS6KA5, RPS6KB1, RPUSD3, RRAGA, RRS1, RSAD1, RUFY4, RUNX3, RUVBL2, RWDD3, RXRB, S100A13, SACK1D, SAMD10, SAMD5, SAYSD1, SBF2-AS1, SCARNA2, SCN11A, SDCBP2,
SDF2, SDF2L1, SEC14L5, SEC16B, SEC22C, SEC31A, SEC31B, SEMA3B, SEMA4B, SEMA4G, SEMA6C, SERPINA12, SERTAD1, SETDB2, SFXN4, SGPL1, SH2D6, SHANK2, SHBG, SHISA4, SHROOM1, SIGMAR1, SLC12A5, SLC12A9, SLC14A2,
SLC22A11, SLC22A5, SLC23A3, SLC25A28, SLC25A38, SLC29A1, SLC2A4, SLC35B1, SLC35E4, SLC35F3, SLC35H1, SLC39A8, SLC43A1, SLC45A3, SLC4A8, SLC6A12, SLC6A13, SLC6A8, SLC7A1, SLC7A11-AS1, SLC9A1, SLC9A4, SLITRK3, SLITRK5, SLMAP,
SMC4, SMCP, SMIM2-IT1, SMIM5, SMTN, SMYD5, SNCB, SNORD124, SNORD126, SNORD1C, SNORD81, SNRPE, SNX10, SNX11, SNX18, SNX19, SNX20, SNX22, SORCS1, SORL1, SOX10, SPARC, SPEF2, SPMIP6, SPNS1,
SPP1, SPR, SPRYD3, SPSB2, SPTB, SPTBN1, SRRM4, SRSF1, SRXN1, ST13P4, ST3GAL1, STAC3, STAT3, STAU2, STEAP1, STIM1, STK10, STK32B, STK32C, STRIP1, STX3, SUCLG1, SUDS3, SULT2A1, SUOX,
SYNE3, SYNPO2, SYNPO2L, SYT8, TAF12, TAFA3, TAS1R1, TBC1D21, TBC1D22B, TBX1, TCAF2, TCEA2, TCERG1, TCF7, TCF7L1, TCHP, TEDDM1, TENM4, TENT4A, TEX264, TFEB, TGFBR3L, TH, THADA, THBS1,
TIGD2, TIMM10, TIPE2, TKFC, TLCD4-RWDD3, TLL2, TLR8-AS1, TLR9, TM2D3, TM7SF2, TMC6, TMCC2, TMEM100, TMEM109, TMEM114, TMEM121, TMEM141, TMEM167B, TMEM217, TMEM230, TMEM234, TMEM266, TMEM44, TMEM53, TMEM54,
TMEM82, TMEM91, TMEM92, TMTC2, TNFAIP8, TNFAIP8L2-SCNM1, TNNI2, TNNT2, TOMM5, TOMM6, TP53, TP53TG5, TPD52L1, TPM1, TPM3, TRAPPC3, TRAPPC5, TRAV20, TRD, TREH, TRIB1, TRIM23, TRIM3, TRIM46, TRIP10,
TRPC4AP, TRPC7, TRPM3, TSEN54, TSFM, TSLIG3C, TTC39A, TTC9B, TUBB, TUSC2, TXNRD1, TYMP, TYRO3, TYW5, UBA1, UBE2H, UBFD1, UBTF, UBXN11, UCHL5, UHRF1, ULK4, UNC80, UPK2, USF2,
USO1, USP31, USP54, VEGFA, VTA1, VWA7, WASF2, WDR18, WDR25, WDR38, WDR81, WNK1, WNT1, WNT2B, WRAP53, WWC1, XDH, XPNPEP1, YIF1A, YPEL4, ZCCHC8, ZDHHC6, ZFP64, ZFP90, ZFYVE27,
ZMAT3, ZNF385A, ZNF385B, ZNF423, ZNF593, ZNF653, ZNRF1, ZSWIM5
